# PE(16:0/15:0)

Organism: Homo sapiens
Source: Harmonizome dataset HMDB Metabolites of Enzymes
Set type: metabolite
Association: protein-metabolite associations by manual literature curation
Measurement: association by literature curation

Genes (42):
ATP9A ATP8B1 ATP10A ABHD4 ATP10B PLD2 ATP8B2 NAPEPLD PLA2G5 PLD1 ATP8A2 ATP8B3 PLA2G12B PLA2G1B PEBP4 PLA2G2E SELENOI ATP8B4 PLTP PLSCR2 ATP11B ATP10D PEBP1 PLA2G4A PLA2G6
PLD3 ATP11A PLA2G3 PLSCR4 PLA2G2D PEMT ATP8A1 PLA2G2F PLSCR3 PLA2G10 PLSCR5 PLSCR1 PISD PLA2G4B PLD4 ATP11C CEPT1

Link: http://www.hmdb.ca/metabolites/HMDB08922
